Organism: Homo sapiens
Source: GenCC gene-disease validity submissions

Genes (1):
- GDAP1 (ganglioside induced differentiation associated protein 1): supportive (autosomal recessive, Orphanet) PMID:20301711; strong (autosomal recessive, PanelApp Australia) PMID:11743580 PMID:16172208

Disease: Charcot-Marie-Tooth disease type 4A
Identifier: MONDO:0008961
